Organism: Arabidopsis thaliana
Source: Gene Ontology annotations
Aspect: molecular function
Evidence codes: IBA biological aspect of ancestor; IDA direct assay; IMP mutant phenotype

Genes annotated directly (36):
- LBD33 (LOB domain-containing protein 33): enables, IDA PMID:37501369
- ASL1 (ASYMMETRIC LEAVES 2-like 1): enables, IDA PMID:37501369; IBA
- AT5G23280 (TCP family transcription factor): enables, IDA PMID:30474211
- LBD11 (LOB domain-containing protein 11): enables, IDA PMID:37501369; IBA
- LBD1 (LOB domain-containing protein 1): enables, IDA PMID:37501369; IBA
- SPCH (basic helix-loop-helix (bHLH) DNA-binding superfamily protein): enables, IDA PMID:28507175
- LBD28 (LOB domain-containing protein 28): enables, IDA PMID:37501369; IBA
- LBD19 (LOB domain-containing protein 19): enables, IDA PMID:37501369
- LBD32 (LOB domain-containing protein 32): enables, IDA PMID:37501369; IBA
- LBD16 (lateral organ boundaries-domain 16): enables, IDA PMID:37501369
- AS2 (Lateral organ boundaries (LOB) domain family protein): enables, IDA PMID:37501369; IBA
- ASL15 (Lateral organ boundaries (LOB) domain family protein): enables, IDA PMID:37501369
- LBD35 (LOB domain-containing protein 35): enables, IDA PMID:37501369; IBA
- MYB305 (myb domain protein 305): enables, IDA PMID:35631794
- AT5G15060 (Lateral organ boundaries (LOB) domain family protein): enables, IDA PMID:37501369; IBA
- LBD29 (lateral organ boundaries-domain 29): enables, IDA PMID:37501369
- LOB (Lateral organ boundaries (LOB) domain family protein): enables, IDA PMID:37501369; IBA
- LBD10 (LOB domain-containing protein 10): enables, IDA PMID:37501369; IBA
- TCP4 (TCP family transcription factor 4): enables, IMP PMID:30914467
- NAC032 (NAC domain containing protein 32): enables, IDA PMID:31388054
- MYB79 (myb domain protein 79): enables, IDA PMID:35631794
- LBD4 (LOB domain-containing protein 4): enables, IDA PMID:37501369; IBA
- EEL (Basic-leucine zipper (bZIP) transcription factor family protein): enables, IDA PMID:32690755
- LBD22 (LOB domain-containing protein 22): enables, IDA PMID:37501369; IBA
- JLO (Lateral organ boundaries (LOB) domain family protein): enables, IDA PMID:37501369
- LBD8 (LOB domain-containing protein 8): enables, IDA PMID:37501369; IBA
- AT1G64530 (Plant regulator RWP-RK family protein): enables, IDA PMID:23511481; IBA
- LBD24 (LOB domain-containing protein 24): enables, IDA PMID:37501369; IBA
- AT3G25910 (MAP kinase kinase kinase, putative (DUF1644)): enables, IDA PMID:31203894
- LBD18 (LOB domain-containing protein 18): enables, IDA PMID:37501369
- LBD2 (LOB domain-containing protein 2): enables, IDA PMID:37501369; IBA
- LBD14 (LOB domain-containing protein 14): enables, IDA PMID:37501369
- ASL9 (ASYMMETRIC LEAVES 2-like 9): enables, IDA PMID:37501369; IBA
- LBD5 (LOB domain-containing protein 5): enables, IDA PMID:37501369; IBA
- MYB121 (myb domain protein 121): enables, IDA PMID:35631794
- LBD23 (LOB domain-containing protein 23): enables, IDA PMID:37501369; IBA

Genes annotated directly: enables, IBA (34):
ASL5, LBD25, SPL9, LBD27, LBD15, SPL5, AT1G76580, SPL3, AT1G69170, SPL12, AT3G59580, AT4G38340, AT2G17150, LBD9, SPL13B, SPL7, AT2G43500, AT1G20640, SPL8, AT1G76350, SPL15, SPL1, SPL2, LBD13, NLP7,
SPL13A, SPL10, AT4G35270, SPL4, SPL11, LBD7, LBD21, SPL14, LBD26

Further genes annotated to more specific terms (22):
- AT1G62970 (Chaperone DnaJ-domain superfamily protein)
- AT2G01710 (Chaperone DnaJ-domain superfamily protein)
- AT4G11930 (uncharacterized protein)
- AT4G11940 (uncharacterized protein)
- AT4G38065 (basic helix loop helix (bHLH) DNA-binding superfamily protein)
- AT5G09540 (Chaperone DnaJ-domain superfamily protein)
- EIP9 (Chaperone DnaJ-domain superfamily protein)
- FHY3 (far-red elongated hypocotyls 3)
- LEC1 (Histone superfamily protein)
- MNP (GATA type zinc finger transcription factor family protein)
- MYB3R-4 (myb domain protein 3r-4)
- NF-YB1 (nuclear factor Y, subunit B1)
- NF-YB10 (nuclear factor Y, subunit B10)
- NF-YB2 (nuclear factor Y, subunit B2)
- NF-YB3 (nuclear factor Y, subunit B3)
- NF-YB4 (nuclear factor Y, subunit B4)
- NF-YB5 (nuclear factor Y, subunit B5)
- NF-YB6 (nuclear factor Y, subunit B6)
- NF-YB7 (nuclear factor Y, subunit B7)
- NF-YB8 (nuclear factor Y, subunit B8)
- PC-MYB1 (Homeodomain-like protein)
- SUVH1 (SU(VAR)3-9 homolog 1)

GO term: DNA-binding transcription activator activity
A DNA-binding transcription factor activity that activates or increases transcription of specific gene sets.
Identifier: GO:0001216
Parent terms: is a DNA-binding transcription factor activity
Child terms with annotated genes: DNA-binding transcription activator activity, RNA polymerase II-specific (22)
